PMC7912581 F8
Homo sapiens, Enrichr library PFOCR Pathways 2023

Study: PMC7912581
Set type: genes read from a pathway figure of a published paper
Resource: https://pfocr.wikipathways.org/

Genes (17):
GIP GPR119 KY MAG NOX4 ORAI1 PLP2 PYY SIRT3 STIM1 TG TRPC1 TRPC3 TRPM2 TRPM4 TRPM5 VIP
